Organism: Homo sapiens
Source: Harmonizome dataset GeneSigDB Published Gene Signatures
Set type: PubMedID
Association: gene-PubMedID associations by PubMedID of publication reporting gene signature
Measurement: association by data aggregation

Genes (31):
- VCAM1 (vascular cell adhesion molecule 1)
- TIMM29 (translocase of inner mitochondrial membrane 29)
- LRP6 (LDL receptor related protein 6)
- ACP5 (acid phosphatase 5, tartrate resistant)
- PLTP (phospholipid transfer protein)
- ENTPD2 (ectonucleoside triphosphate diphosphohydrolase 2)
- ASZ1 (ankyrin repeat, SAM and basic leucine zipper domain containing 1)
- OLA1 (Obg like ATPase 1)
- SNAP91 (synaptosome associated protein 91)
- ASB1 (ankyrin repeat and SOCS box containing 1)
- PRKCSH (PRKCSH beta subunit of glucosidase II)
- MANF (mesencephalic astrocyte derived neurotrophic factor)
- EPHB3 (EPH receptor B3)
- GPC4 (glypican 4)
- LORICRIN (loricrin cornified envelope precursor protein)
- TAF9B (TATA-box binding protein associated factor 9b)
- CPXM1 (carboxypeptidase X, M14 family member 1)
- YAP1 (Yes1 associated transcriptional regulator)
- AS3MT (arsenite methyltransferase)
- HSD17B8 (hydroxysteroid 17-beta dehydrogenase 8)
- NHERF4 (NHERF family PDZ scaffold protein 4)
- PRLR (prolactin receptor)
- ZNF25 (zinc finger protein 25)
- IGF1 (insulin like growth factor 1)
- ZRSR2P1 (ZRSR2 pseudogene 1)
- PLK2 (polo like kinase 2)
- ITM2A (integral membrane protein 2A)
- UPP1 (uridine phosphorylase 1)
- SEC13 (SEC13 homolog, nuclear pore and COPII component)
- GPX2 (glutathione peroxidase 2)
- PPFIBP2 (PPFIB scaffold protein 2)

Gene list: 15172037-Table2
Study: PMID:15172037
Link: http://genesigdb.org/genesigdb/signaturedetail.jsp?signatureId=15172037-Table2
